DG(16:0/0:0/20:1n9)
Homo sapiens, Harmonizome dataset HMDB Metabolites of Enzymes

Link: http://www.hmdb.ca/metabolites/HMDB56018
Set type: metabolite
Association: protein-metabolite associations by manual literature curation
Measurement: association by literature curation

Genes (108):
TRPC6, ARAF, PNLIP, ARHGEF28, CDS1, DGKE, GMIP, PLCG2, PRKCD, ARHGAP45, LPL, ROCK1, SLC27A1, DGAT2L6, RASSF1, SGMS2, BRAF, RASGRP2, PLCD3, MYO9B, PLCZ1, MOGAT3, PLEKHM1, PLCB2, DGAT2,
CEL, AGK, DGKH, ARHGAP29, DGKQ, PRKCQ, DGAT1, VAV3, MOGAT1, DEF8, CHPT1, PLPP2, CDC42BPA, DGKD, PGS1, PRKCI, LIPG, AWAT2, PNLIPRP3, CDC42BPG, PNPLA2, PRKCG, KSR2, STAC3, PLCG1,
DAGLA, CDS2, DGKA, RAF1, PLPP1, PLPP3, LIPF, PLCB3, PLCE1, PRKD3, TRPC3, PRKCZ, DGKB, RAPGEF2, DGKI, UNC13A, DGKG, GAL3ST1, PCYT1A, PLCD4, PLCB1, UNC13B, LIPC, UNC13C, PRKCA,
AWAT1, PITPNM1, PLEKHM3, PRKD1, CDIPT, PNPLA3, PLCD1, TNS2, PRKCE, PRKD2, CIT, PLCH2, RASGRP4, ROCK2, PRKCH, LIPE, PNLIPRP2, MOGAT2, RASGRP1, PNLIPRP1, CDC42BPB, DGKK, SGMS1, ARHGEF2, KSR1,
PLCB4, TRPC7, AKAP13, DAGLB, PLCH1, PNPLA4, VAV2, PRKCB
